Experiment (factor, cell type, genome): IRF3 GM12878 HG19
Species: Homo sapiens
Database: ChEA3, ENCODE ChIP-seq library
Content: genes bound by the factor in one ENCODE ChIP-seq experiment

Putative targets (1868):
YIF1A, ENTPD7, SF3A3, RBMXL1, ZNF584, FANCD2, ANKS3, TRAIP, ARHGAP1, CFAP251, SNRNP70, PPP3CB, ZNF626, CNNM2, PDP2, GART, PCCA, GBP3, MAML1, NUP62CL, TBCCD1, RECQL, PSAT1, ZNF814, PAK6,
SNRPG, VIRMA, GPX4, EIF2B2, RAD51AP1, SOX4, LRRC8B, FKBPL, CYB561D1, SDF4, MMAB, TMCC2, FCHO1, TMEM116, SP140, OGFOD1, DRC9, PGP, CTNNBL1, BTN3A3, ATP5IF1, SS18L2, UBE2I, POLD4, USP35,
ST8SIA4, PPIL1, BRD3OS, ALKBH3, PIK3C3, FBXO9, HES1, SPAG5-AS1, CLSPN, BLOC1S6, ZNF625-ZNF20, CRELD2, TXNDC16, EIF3E, ZNF43, ATAD3A, TMEM161A, ELOVL5, MTR, TARS2, NABP2, TMEM129, CHMP3, NDUFAF1, MIR1248,
ERCC8, PLA2G6, RPS7, COMMD6, SLC25A44, CALU, MIR564, TMEM9, METTL17, GSTCD, CDK5R2, CDKN3, PSPH, SSR4, XBP1, RALGPS1, ANKRD13C-DT, HMGN3, POLR3H, TROAP, DLGAP5, PER1, ZFP91-CNTF, RANBP10, SRP9,
VPS72, TRIP4, MTMR4, HNRNPR, KLHL28, ANP32E, H2BC14, STAMBP, DICER1-AS1, ACAA1, DHTKD1, NUCB1, CNPY3, EDF1, H3-3B, ARL16, IARS1, NAPA, TMEM126B, CAPSL, SOCS5, TMEM67, SLC1A5, ZNF880, ESPL1,
ATP9B, ZC3H4, PADI2, ZNF443, ENO1-AS1, KNTC1, ARMC1, AP3M2, EMC9, ISOC2, BST2, MMUT, DTYMK, TPRG1L, PIGT, NAA60, ZDHHC13, GNAS-AS1, LCA5, ANKRD54, USP37, CDK5RAP3, LRRC14, CETN4P, ARRDC4,
CSTF1, ZNF530, H3C1, F11R, LMCD1, HOTAIRM1, NAXD, PIK3R3, IFI27L1, RNF31, TOX4, DHRS7B, PTDSS1, KDM4D, TMEM97, PKM, OIP5, NFATC2IP, PMF1, IRF1, SEPTIN2, IFT27, ADD1, ECSIT, TTC14,
FAR1, TYSND1, H3C11, MRPL44, SPRYD3, HSD17B12, GGCT, H4C12, CNRIP1, PRCC, GRPEL1, KPNA4, TCTN3, XKR9, EXOSC5, ELAC2, ZFYVE21, NELFA, TMEM170A, KYAT3, PRKACA, PPP2R5E, CCDC159, PA2G4, CCT3,
DNAJC8, MNX1, NDUFB3, OSCP1, EFCAB11, ATP6AP2, NR3C1, CS, CHD8, NUCB2, CHD6, CDK16, CDC25B, GUCY2EP, CEP164, DOLPP1, OR5D16, CCNB2, CIAO3, LAMTOR1, HRAS, TLN1, HINFP, SLC43A2, PMPCB,
KAT5, MSTO1, MED7, PGD, PIBF1, PPP1R12B, DTWD2, ELMOD2, JMJD6, CDC123, POLR2L, FUS, DDIT3, ZNF519, ZNF785, KANK3, TOMM70, RRP9, AVPI1, GTSE1, CDC42, PLK4, THSD1P1, TULP3, TNFRSF14,
FBXO5, P4HB, KRABD5, DCP2, PRKAB2, DCTPP1, SMUG1, HLTF, PCNA, MAPRE1, DRC3, CENPL, DERL3, EIF5, CSE1L, ZMYM2, UPRT, EHD4, CH25H, SRP54, TAF12, TPRA1, RBAK, POLR3F, RBM48,
GOLPH3L, E2F1, MRPS31, CEP192, RPS29, SYNGR4, IGHMBP2, ZNF700, BCL6, HAGH, ZNF431, KMT5A, GIN1, ZNF93, RBM14, PAFAH1B3, HOXA1, DHX36, CREB3L4, DCDC1, DHCR24, SLC25A3, HYCC2, DRC12, NUSAP1,
DTWD1, SPCS2, SQLE, ZWINT, DNAI3, TAF11, DNAJB5, WDR3, GLCCI1, EAF2, TTBK2, RER1, SSR3, RNF121, MNX1-AS1, ATP5F1B, RSPH4A, ERICH1, EFCAB6, ALDH1B1, TCEANC, SWSAP1, DPH3, OSGEP, ABCB8,
ZNF805, ZNF17, UBB, DNAJC18, KANSL2, PPFIA1, GOLGB1, PKN2, XRRA1, AK2, NOL6, CYB5B, DCAF4, POR, SF1, LACTB2, CCT8, DDA1, HLA-DQA1, CCDC66, PRR13, YIPF2, MTF1, RPS10-NUDT3, RFX5,
YJU2, EML2, DYNLRB1, YIPF5, ARFGAP2, ZFP1, CCNT2, ZNF555, SAP130, CSTF2, PDCD6, YBX1, ZNF91, DDOST, NDUFS8, BSDC1, HBP1, HYCC1, ZNF569, CAGE1, CKS1B, RPS19, QARS, CCDC191, TMEM205,
RNF4, STIL, CCDC148, CNST, PDCD11, ARHGAP19, MIR2110, PQBP1, NXT1, GCSAM, TMBIM6, PSMC1, FZD1, CDCA7, PALS1, MMACHC, DZANK1, MAP2K3, RAB11B, NICN1, LMLN, ZNF669, BDNF-AS, DDX49, STX18,
CRYBB2P1, ZNF587, TSPYL1, ATP6AP1, E2F8, SFPQ, CHD2, YWHAQ, TSPAN31, WAPL, ZNF724, PXMP4, SAP30BP, GTF2E1, ZDHHC9, ZNF100, MLLT1, RPA2, DGKH, M6PR, ZNF627, SEC61G, MRPL21, WDPCP, SLC38A7,
DNAJC3, MDH1, CHCHD2, IZUMO4, LINC00339, ZSWIM3, MLX, AGPAT1, THAP1, NF2, WBP2, PDE4A, PCYOX1L, ANG, PRR11, EPM2AIP1, HNRNPU, MAVS, SUV39H1, KLHL25, SHKBP1, COTL1, SPAG8, ENPP4, UTP11,
TFB1M, ATPAF2, CAT, BTN2A2, TSLIG3C, KLF5, ZNF738, SUPT7L, WDR20, OTUD5, CDKL2, BCKDHB, SPCS3, MRPL40, ZNF597, RAB18, GCSH, PPIA, ADRM1, APBB3, SARNP, GLIPR1L2, SNRPD3, H3C2, TMPO,
KLHDC10, TXNIP, LPXN, ZNF408, HABP4, LSG1, AP5Z1, ETFDH, H2BC3, MCCC1, MCM10, BLVRB, NPHP4, USP32, TSPAN15, TACC3, KCNQ1OT1, KIAA1586, APPL1, MUTYH, RRN3, NEK10, AAMP, SLC39A9, MTHFD2,
MIR3655, POLR1G, RPL24, SSX2IP, TMEM59, BORA, GSTT1, ZRANB3, PCLAF, WDTC1, DNAI4, TTK, CCDC163, ZNF417, XRCC1, GAPDH, RECQL5, KBTBD8, USPL1, DUSP23, ERV3-1, CASP8AP2, CHCHD7, ZNF878, BBS12,
JPT1, SUZ12, PIH1D2, GGA1, GIT2, OLMALINC, ISY1, TNFRSF10B, ZNF207, AKAP8L, MSRB1, CDON, SPC24, ABCA7, RUNX1, FBXO38, NDUFA6, PSMD13, ZNF441, PHB1, FCHO2, ZNF418, NOD2, XAB2, CYTH2,
DUSP10, PIMREG, NR3C2, ANKRD49, BAK1, YTHDC2, SEPTIN7P2, TRA2B, MNS1, FKBP3, NFYB, CNOT6, COQ7, NSMCE1, HGS, NRBP1, DCAF7, RPLP0, LINC00265, MCM3, NHLRC3, METTL14, CDKL5, ASPM, H2BC11,
VAV1, TMEM183BP, LAS1L, TSPYL2, FDFT1, CCDC28A, ABCF2, DPP9, ARL8B, MIR658, AIMP2, DHODH, HERPUD2, LRRC8D, DHX58, RPL36AL, C1GALT1C1, SLC25A32, CBX5, TMED2, PYCR2, PCP4L1, H4C5, ALS2, KIF22,
LETM2, H2AC11, RUVBL1, NUDT5, ACTL6A, EEA1, ZNF211, MVK, RPL18A, KRCC1, TMEM91, GLS2, H2BC4, ZNHIT2, RHPN1, SDCCAG8, SMG7-AS1, MED19, ZNF410, OIP5-AS1, SNX15, MYL12A, PGAP2, LIN37, TOP2A,
POLR1D, H2AX, ZNF506, MRPS27, PLPBP, LBR, ESCO2, MIER1, HJURP, CYB5R5, SDF2L1, IFT56, RABL3, HAUS8, NDUFV3, ME2, PEX7, LNX2, MBD4, TIMM44, MLH1, KHDC4, CYP2R1, CEP85, WASF2,
PTPN1, ZNF490, RUNX3, ZNF680, PNN, NCBP2, STAM2, MAN2C1, PC, NR1H2, PMVK, ANKRD13C, CABIN1, HMG20A, SNRNP40, PFN4, TECPR1, LIPT1, HMGB1, PLIN3, TPP2, STARD3NL, SLC33A1, MYO1E, PPIH,
TRIM11, TSLIG3B, ZNF507, UVRAG, KDM3A, ZSCAN2, CD19, NBR1, GLYR1, PNRC2, USP30, CCT6A2P, ZNF791, WDR36, IL10RA, COPS7A, RRM2, TFB2M, WARS1, ARAF, LZTFL1, ELOC, GUCY1B1, DNTTIP2, MRPL58,
H2AC20, NUDT2, RPL14, NRDC, SHARPIN, CABLES2, POP5, UQCRC2, LIAS, TOMM5, WDR19, IP6K1, SRF, MRPS21, NADK, TMEM120A, INTS12, HINT1, CALR, WFS1, BBS1, RTN4, UBE2B, EZH2, H2AC25,
EPB41, STX5, FKBP8, ATP5F1E, PPFIBP1, UBE2T, GDI2, SLC26A2, ZNF442, H2BC7, DSE, CCDC85C, NAP1L4, ZNF419, HSPA2, TOMM40L, ATP6V1D, RBMX, ZNF646, NCKAP1L, CDC6, HERC3, GHDC, MTFR2, DERL1,
EGOT, ITFG2, ATPAF1, TERF1, UXT, CLNK, SLFN5, CCNF, MFSD2A, RSBN1L, MIIP, ZNF564, ALDH4A1, E2F4, ILF2, MTREX, NUAK2, BRK1, H1-4, CCT2, MSANTD4, ZNF430, H2BC12, SZT2, AGPAT5,
RBM6, PEDS1-UBE2V1, GOLT1B, PACSIN2, TMEM160, NMT1, ZNF273, MCM5, SORT1, MDP1, IER5L, IQCB1, CDCA7L, PRPSAP2, SELENOI, SNRPF, CCNT1, TTC21B, ERI3, VPS4B, FAM110A, ACTB, MRE11, SLC19A2, OTUB2,
CORO1C, PGK1, TMEM198B, RIF1, RALB, EXPH5, QRSL1, NWD1, SLC26A6, IBTK, SNX32, SEC22A, RPLP2, SCLT1, RSPRY1, SMG5, DCLRE1C, FBXO24, PI4K2A, FAM120AOS, MARCHF3, H2BC9, MBTPS2, GBA1LP, EXD2,
NFYA, REC8, KDM4A, ACYP1, EIF3D, UBE3B, FOXRED2, TTF2, TMEM167B, ORC2, INTS9, L3MBTL2, B2M, ZBTB40, RAB40B, XRCC3, CDC27, TMEM94, KIF2C, NIBAN1, ARHGAP19-SLIT1, ORC3, GALK2, VEZT, KLF10,
CDR2, RPS10, ACLY, CNDP2, SC5D, GINS4, APEH, DCAF11, SHC1, MRPL34, ZDHHC16, DEPDC1, RFWD3, PROSER1, SHPK, TYK2, BTN2A1, H2AC15, EIF4G2, RBM39, POLRMT, DPY19L3, TCERG1, UBE2F, H2BC13,
ZNF681, MRPL37, SPTY2D1, PLK1, CCNJ, SHMT1, PPP1R7, SCAND2P, PITRM1, NDUFA2, CDK5RAP1, CCNB1, NDUFA11, IRF9, ZSCAN12, PAICS, TMEM222, STAT2, DEPDC1B, CDCA5, CEP63, CROT, PCF11, FTL, RPL13AP5,
LPCAT3, ZNF44, CENPQ, MPC1, ABCA11P, NAA38, AASS, WDFY2, MTFR1, RPN1, H2BC26, TM7SF2, H2BC21, SEMA6C, DIAPH3, NUP93, MSH2, ACTR2, BTD, SERINC3, CCDC97, MARK3, NUMB, ZNF132, ZNF394,
ZFP91, GOT1, LAMP1, BCAS3, NDUFAF2, HNRNPC, ZNF416, SNX13, DARS2, HMGB3, IMMT, SERTAD1, MAP9, MPHOSPH8, PPIF, GNA11, NEURL3, SNRPA, PEDS1, DPM1, RAB5C, SCLY, MRPS17, CEP41, ARL13B,
H4C3, CENPF, COX6C, ZNF789, G3BP2, TTC4, DHX34, HDAC1, CD300C, YWHAB, JPT2, ZFAND4, CTNS, WDR83, WTAP, HLA-DPB2, FNBP4, HMGCR, CDK1, NT5C2, DEXI, TK1, AMER1, ID2, ZBED5,
ZNF726, HNRNPAB, OXNAD1, ZNF844, ZNF304, FASTKD3, TMEM161B, SLC39A1, EXOC4, FAF1, ZNF136, TADA1, MAF1, NDUFB11, MON1B, PIGA, P2RY10, DNAJC14, NIPAL3, H2AZ1, VAMP1, POLE2, MCCC2, CNIH4, PBX4,
CFL1, RCN2, CORO7-PAM16, CD46, ATF6B, PTRH1, CDC23, AFMID, DHX29, DCUN1D5, LMBR1L, RPL17, CNPY4, WRAP73, ALKBH6, CETN2, ZSWIM1, SRSF2, ZMAT2, YIPF4, ZNF826P, POLR3A, UCHL3, RRBP1, SHCBP1,
LCP2, C2CD4D, SLC2A6, E2F3, COPZ1, BLM, RBM5, SF3B4, SFXN3, MAGT1, TPI1P2, SNORD104, CENPU, ZNF226, SKAP2, TMF1, RPS19BP1, ZNF554, SESN2, CCDC137, EIF4A1, BRIP1, ERCC2, ZNF8, HSPA5,
NCF4, MRPL28, JMJD8, PPP2R1A, NCAPD2, RPUSD2, HNRNPH2, NRXN2, AP4B1, IDI1, GAS2L3, BAG4, SAMM50, S100A13, EIF2S3, IGSF9B, H2BC18, FAM204A, TLE3, ATF7IP2, ZNF85, ENDOG, PSMA5, UBR1, SNHG10,
TPD52L2, PHRF1, GFM2, SNAI3-AS1, GTF3C5, RPL9, SMAD2, BABAM1, IFRD2, RECQL4, FLAD1, SLC46A3, TSPAN4, TFCP2, EIF3F, POLR3GL, SEMA4F, BAZ1B, ADNP2, CLTA, GGPS1, NFKBIB, TRAPPC2B, HIBADH, HMGCS1,
ANKRD39, CFAP184, H3C10, ZNF799, H2BC10, DEF6, RPS24, DHX38, QTRT2, ZNF141, MIR22HG, CCNL2, PTPDC1, MORN1, VRK1, ZNF573, STN1, ZNF624, KCTD5, SPAG5, SUFU, MAT2A, NLRP1, RANGAP1, NAPG,
PHF5A, DTL, ELOVL6, ZNF440, NDUFA3, HOMEZ, MOSPD3, HPS5, FBXW11, KSR1, RAD54L, CD74, PIN1, PMS2, CHKA, TECR, HLA-L, CD164, BTN3A1, SPPL3, SLC25A19, FRG1, SNX11, VASH2, PILRB,
MRPL41, TDG, RFX2, RND1, MEGF9, ZNF772, ELMO2, PIGN, MTMR9, TAF7, FHIP1B, MRPS12, ZSCAN32, SNRNP27, ELAVL1, ST3GAL3, EIF2A, OAZ1, MCM6, CDS2, SRRM1, SMC3, UBR7, AZIN2, FRMD5,
CCT6A, GRPR, MEAK7, BRMS1L, AP4M1, GBA1, KDM5C, PRKCSH, GABPB2, CACYBP, TBC1D23, DNAJB9, RAD52, NSA2, CYP51A1, SAXO6, SUOX, TPST1, CEP131, CRELD1, ALDH3A2, LIX1L, RNF216P1, SREK1IP1, ZNF324B,
MTRR, DNAJC28, CEP162, GLS, SAP30L, IPO11, MNDA, TXNDC9, SSBP3, EFCAB14, DVL2, FAHD1, LRRC28, PAAF1, SLC25A37, PSMD3, OSBPL2, MIR3190, PSME3IP1, PHKG2, PICALM, CENPP, RSBN1, WDR6, HMMR,
INTS7, ALG11, EIF2B3, CENPA, H2AC6, ANKZF1, TUSC2, LTN1, PPOX, ZNF749, NUDC, TRAF2, FANCF, CYLD, PCNA-AS1, CENPK, COPS2, CCDC146, LILRB1, RAD9A, ZNF737, CIITA, ZNF552, DDX24, EMC2,
GLA, KIAA0825, MAEA, ZNF689, GTF3C1, ISCA2, SEC23IP, STOML1, RNASE4, IRF8, TMEM79, DPH2, KDM6A, FDPS, ZNF526, STX16, ZNHIT3, SEPHS2, LMBRD2, CIT, ZNF253, SPATA17, NFE2L2, VBP1, CREG1,
XRCC4, MXD3, LIN7C, TPP1, HMGB2, SLC11A2, ANKRD27, ZNF92, ACBD7, HNRNPA1L2, DNAJC17, KDM3B, CHCHD6, CGRRF1, H2AC12, CCNA2, NUDT6, TASP1, OSBP, MFSD12, NUP88, UBE2C, RPS27, ZNF625, ITGAL,
CWC27, CDCA8, YPEL2, BBX, FYN, PDCD4, CNBP, MED29, MKRN2, TUBB4B, TDRKH, EIF2AK3, WDR81, TPX2, NCDN, GTF2H1, LIMA1, UQCRQ, IRF7, LSM1, QPCTL, INCENP, MIR632, CTTNBP2NL, SAP30L-AS1,
ACOT8, PPP1R13L, ZDHHC24, AGPS, TMEM60, MRPS23, POM121C, MVD, DPAGT1, ACOX1, DECR1, CALCRL, ATG9A, FANCG, DYNLT2, OS9, GM2A, MAPKBP1, RTP4, COX6B1, GINS2, SF3B5, POLR1B, PKNOX1, GDAP2,
RWDD4, PTK2B, STARD7, BUD23, KCTD7, PNKD, ZCCHC17, ZNF493, NAT10, ZC3H6, CRCP, ZNF695, UMPS, RNFT2, CETN3, SP2, MRPL50, GDPD1, MED30, RMI2, CAMK2D, AURKA, RPL6, LYRM7, CSNK2A1,
COA4, KDM5A, ASB2, PDCD10, MIR4442, FAM111B, HDAC11, WDR59, CKAP5, GALT, EPHB1, TAF6L, FRYL, C1RL, TRIM35, CANX, SLC39A3, STAG3L4, NUCLEOLIN, FLYWCH2, BUB1, RNF181, MCU, CDC20, SRP19,
FHIT, MIR3191, MGAT2, NOL8, FAM32A, EBP, BTN2A3P, RBM27, KIF20A, TNPO3, KATNIP, DNAJB11, SUV39H2, COQ8A, CRYZL1, TARS1, MRPS30, NUDT16L1, PDZD7, CLSTN3, VPS4A, OGFOD2, H2AC4, OAT, DDX50,
DOHH, EXOSC1, FICD, DCUN1D4, CREB3L3, SLC25A28, DHCR7, VCP, HDAC6, CRY2, EXOSC6, SRPRA, DHX15, NKIRAS1, ZNF77, KPNB1, AARS1, CKAP2L, MLLT10P1, FAN1, PDIA6, NARS1, ZFAND2A, CYB5A, CD70,
KPNA2, METTL13, ERICH6, TIGD3, PPWD1, IFT122, POLR2I, HACL1, TBC1D19, ISY1-RAB43, CKS2, CAB39L, IL6ST, RPS11, TRAFD1, RTN4IP1, NUP98, H2AJ, DCBLD2, NAA10, ZBTB11, DNAJC30, SUGT1, GPR65, FBXL19-AS1,
PSMA6, SNRNP25, FANCM, SAT2, ZDHHC12, FOXK2, CEP290, ZNF277, ITPR2, NUP42, VRK3, COQ3, ODF2, MARCHF2, ZNF256, MACO1, POLR3K, ZNF138, ALG12, NKAPP1, SNORA81, MITD1, PPM1K, HTT-AS, CBX8,
WEE1, TCTN2, ERP29, NUDT16, NUBP2, NCK1, TMEM217, ENPP2, WDR45, B9D2, AMN1, HSPA9, AKAP8, HEMK1, TIMM17A, SCAI, EWSR1, TUBA1C, MADD, FAM117A, ANXA6, PMS2P3, TIMMDC1, SENP2, GBF1,
PRPF8, TARDBP, CALR3, ADIPOR2, TMEM42, COQ10B, LMAN2, MIR210HG, IFFO1, ZSCAN30, TENT5B, MIR345, BBS10, HCG25, CHAC1, ANLN, PAN2, CCNYL1, PAIP2B, GMPPB, TP53TG1, POLM, APTX, FH, ZKSCAN5,
CHEK2, DPF3, CD1D, SLC25A36, TSPAN3, PTMA, TMEM167A, TMEM45A, RBM14-RBM4, ZNF774, RALBP1, RPN2, TLE4, INTS6, COX8A, ANP32A, GRN, TMTC4, AFG2B, STRIP2, PMF1-BGLAP, CELF3, ZNF101, CTH, RWDD1,
ACP6, BAD, BET1, PDIA4, ZNF675, COPS4, UQCC1, H2AC17, RAB5B, PGRMC2, STARD5, PSMD11, RNF26, GPR183, RP2, ANKRD12, NDUFA5, ROCK1P1, YY1, RGS9BP, ABHD2, EARS2, LCMT1, ARRB2, RBM4,
KIFBP, SIRT2, HIP1, CCDC134, FANCA, PRPF40A, IMP3, ZMYND8, CLP1, FBH1, JMJD4, PDCL, H3C8, CEP152, ARHGAP31, BIVM, MTHFD1, AEN, GLO1, TNKS, RCL1, STX18-AS1, PSMA3, KIF23, PBXIP1,
RBM23, H2AC13, CFAP36, ZNF107, WBP1, HTT, SELENOO, POLD2, ZNF57, CNEP1R1, NUP54, FBXL13, PTCD2, H3C12, COPS5, DBT, CTNND1, CYCS, TRMT10C, NSL1, GCAT, PTBP1, ZNF267, FAM185A, SNX5,
KCTD16, ERCC6L2-AS1, YJU2B, ELK1, SKP2, TRIM5, PPIB, PNPO, TMEM184C, PLEKHH2, GPAT4, IPO4, ZNF143, THAP8, REEP6, DDX39A, PSMC3IP, ATAD3B, MRPL18, RBM10, NSDHL, SKA2, MAN2B1, ASB7, ZNF195,
ZNF343, PRADC1, STX16-NPEPL1, PMS2P4, ABHD8, GTPBP10, CCDC51, GALNT18, KIF18B, INTS11, RBM42, PSMD4, H2AC7, CEBPG, CEP68, ERCC5, MANF, CCDC77, MED8, TBC1D22B, RHBDD3, ZNF367, ARMC9, ATP5MC1, SEL1L,
CFAP43, HLA-E, MTERF2, ZNF397, THAP5, RPUSD3, MRPL4, ZNF862, HDAC2, ARF4, E2F7, ARVCF, MPZL1, ZNF815P, ZNF586, FARSA, RAD51B, GLRX5, ARHGAP33, ZNF709, HYOU1, ABTB2, PIAS3, CCNG1, ZNF776,
NADK2, MRTFA, COX15, UBE2F-SCLY, LTV1, DDIT4, TMEM63C, HACL2, ZNF823, PRC1, SLC38A10, H2AC8, ZNF714, GPR108, MRPS18C, COX16, CORO7, UBFD1, GIPC1, MAPK14, MZT1, KCNJ13, TMED10, NEU1, TDRD3,
NUDT21, TMTC3, DANCR, SDHB, BRD8, FKBP14, NEK2, DDX41, TMEM17, MIR639, H3C4, ENTPD3-AS1, TYW1B, TAF4B, GPCPD1, RASSF7, PBLD, METTL23, RPAIN, H4C6, ZNF574, TGOLN2, KHDRBS2, ACAT1, BCO2,
CPTP, KCTD21, TYW1, ZNF763, CAMTA1, DROSHA, LMAN2L, AQR, DCTN3, HSPA13, MRPL30, SPATA24, RARS2, BBIP1, CWC15, ZNF271P, PRMT5, CCNB1IP1, MTOR, ATR, SUN1, RPS14, TATDN3, IK, AMD1,
METTL27, ATP5MK, ZFPL1, MAN1B1, PEX19, PFDN4, PSMB3, H2AC16, SRSF8, ALG10B, GNPTG, DPP3, ATP5PD, ZNF775, WDR25, FOXRED1, ZNF547, DDX10, H3C3, ZBTB3, CHCHD3, PIM3, TCP11L2, RPL13A, MEF2D,
RAB11FIP1, ZNF563, TMEM183A, RNF34, GPATCH2, LETMD1, IFT140, TRIM68, ZNF174, GNB2, AURKB, SACK1D, CERS6, RBM15, PIN4, ASL, MAPK9, BUB3, ECE1, MRPS14, ZNF678, TFE3, NUFIP2, PCYT1A, POGLUT2,
RERE, NR4A2, HEATR5A, ZRANB2, APLP2, DNAJC24, APEX1, BPNT1, RAB8A, ORMDL1, TM2D2, ZMYM5, SRM, HSPA14, TRAPPC11, CKAP2, TARBP2, ZNRF2
